Curated Gene Ontology annotations of one organism
Evidence codes: ISS sequence or structural similarity

mitochondrial inner membrane (cellular component, GO:0005743)
- MT-CYB (Cytochrome b): located in, ISS

Organism: Cephalophorus weynsi
